Organism: Homo sapiens
Source: miEAA, KEGG mature (part 1 of 2)

microRNAs (1952):
hsa-miR-23b-3p, hsa-miR-507, hsa-miR-6795-5p, hsa-miR-466, hsa-miR-3192-5p, hsa-miR-548f-5p, hsa-miR-374a-5p, hsa-miR-6770-3p, hsa-miR-184, hsa-miR-449a, hsa-miR-6802-5p, hsa-miR-4781-3p, hsa-miR-6766-5p, hsa-miR-4723-5p, hsa-miR-7108-5p, hsa-miR-6823-5p, hsa-miR-214-5p, hsa-miR-3654, hsa-miR-30d-5p, hsa-miR-4538, hsa-miR-130b-5p, hsa-miR-548a-3p, hsa-miR-142-5p, hsa-miR-500a-3p, hsa-miR-8072,
hsa-miR-505-3p, hsa-miR-6853-3p, hsa-miR-4725-5p, hsa-miR-3665, hsa-miR-3976, hsa-miR-488-3p, hsa-miR-5192, hsa-miR-10b-3p, hsa-miR-451b, hsa-miR-1279, hsa-miR-943, hsa-miR-3170, hsa-miR-16-5p, hsa-miR-4439, hsa-miR-140-5p, hsa-miR-6081, hsa-miR-6895-5p, hsa-miR-27a-5p, hsa-miR-1295b-5p, hsa-miR-497-5p, hsa-miR-3616-3p, hsa-miR-98-5p, hsa-miR-122b-5p, hsa-miR-4637, hsa-miR-4701-3p,
hsa-miR-4768-5p, hsa-miR-4262, hsa-miR-491-3p, hsa-miR-4493, hsa-miR-1227-5p, hsa-miR-3064-3p, hsa-miR-6825-5p, hsa-miR-2110, hsa-miR-575, hsa-miR-4470, hsa-miR-548w, hsa-miR-6842-3p, hsa-miR-526b-3p, hsa-miR-3689b-3p, hsa-miR-4775, hsa-miR-6515-3p, hsa-miR-328-3p, hsa-miR-642b-3p, hsa-miR-424-5p, hsa-miR-183-5p, hsa-miR-548b-5p, hsa-miR-6838-5p, hsa-miR-4530, hsa-miR-4512, hsa-miR-199a-5p,
hsa-miR-493-3p, hsa-miR-339-5p, hsa-miR-4653-3p, hsa-miR-3065-3p, hsa-miR-193b-3p, hsa-miR-6814-5p, hsa-miR-6845-5p, hsa-miR-518e-5p, hsa-miR-3119, hsa-miR-515-5p, hsa-miR-4662a-3p, hsa-miR-377-5p, hsa-miR-3622b-5p, hsa-miR-549a-3p, hsa-miR-6746-5p, hsa-miR-548ay-3p, hsa-miR-6850-3p, hsa-miR-93-3p, hsa-miR-6829-3p, hsa-miR-6127, hsa-miR-193b-5p, hsa-miR-4456, hsa-miR-378i, hsa-miR-302c-5p, hsa-miR-6777-3p,
hsa-miR-134-3p, hsa-miR-6818-5p, hsa-miR-4685-3p, hsa-miR-6886-3p, hsa-miR-5089-3p, hsa-miR-6765-3p, hsa-miR-6719-3p, hsa-miR-4465, hsa-miR-3689c, hsa-miR-4466, hsa-miR-486-3p, hsa-miR-3196, hsa-miR-6880-5p, hsa-miR-3690, hsa-miR-548c-3p, hsa-miR-106a-3p, hsa-miR-4255, hsa-miR-548ba, hsa-miR-5586-3p, hsa-let-7g-3p, hsa-miR-652-3p, hsa-miR-3145-3p, hsa-miR-646, hsa-miR-3689a-3p, hsa-miR-4999-5p,
hsa-miR-6875-5p, hsa-miR-202-3p, hsa-miR-203a-5p, hsa-miR-610, hsa-miR-3929, hsa-miR-411-5p, hsa-miR-550b-3p, hsa-miR-134-5p, hsa-miR-3154, hsa-miR-4758-3p, hsa-miR-3960, hsa-miR-146a-3p, hsa-miR-4639-5p, hsa-miR-373-5p, hsa-miR-3159, hsa-miR-133a-5p, hsa-miR-6778-3p, hsa-miR-4749-5p, hsa-miR-181d-5p, hsa-miR-6770-5p, hsa-miR-3160-3p, hsa-miR-18a-3p, hsa-miR-626, hsa-miR-4665-5p, hsa-miR-7161-3p,
hsa-miR-15b-3p, hsa-miR-6791-5p, hsa-miR-642a-5p, hsa-miR-4513, hsa-miR-5702, hsa-miR-497-3p, hsa-miR-5703, hsa-miR-101-5p, hsa-miR-2276-5p, hsa-miR-920, hsa-miR-432-5p, hsa-miR-95-5p, hsa-miR-541-5p, hsa-miR-6793-5p, hsa-miR-4258, hsa-miR-3134, hsa-miR-6778-5p, hsa-miR-5093, hsa-miR-365a-3p, hsa-let-7a-3p, hsa-miR-7109-3p, hsa-miR-449c-5p, hsa-miR-3973, hsa-miR-299-3p, hsa-miR-107,
hsa-miR-150-5p, hsa-miR-25-3p, hsa-miR-6742-5p, hsa-miR-524-3p, hsa-miR-6879-3p, hsa-miR-3180-5p, hsa-miR-221-3p, hsa-miR-542-3p, hsa-miR-4707-5p, hsa-miR-106b-5p, hsa-miR-6783-5p, hsa-miR-629-5p, hsa-miR-365b-5p, hsa-miR-3157-5p, hsa-miR-182-5p, hsa-miR-122-5p, hsa-miR-3978, hsa-miR-3166, hsa-miR-4314, hsa-miR-151a-5p, hsa-miR-33a-5p, hsa-miR-181c-5p, hsa-miR-20b-5p, hsa-miR-149-5p, hsa-miR-6867-3p,
hsa-miR-199b-3p, hsa-miR-630, hsa-miR-29b-2-5p, hsa-miR-6821-3p, hsa-miR-506-3p, hsa-miR-1914-3p, hsa-miR-4635, hsa-miR-4776-3p, hsa-miR-4720-3p, hsa-miR-26a-5p, hsa-miR-548a-5p, hsa-miR-4425, hsa-miR-103a-3p, hsa-miR-4706, hsa-miR-6755-5p, hsa-miR-642b-5p, hsa-miR-6876-3p, hsa-miR-215-3p, hsa-miR-4682, hsa-miR-6873-3p, hsa-miR-4697-3p, hsa-miR-6837-3p, hsa-miR-3189-3p, hsa-miR-6864-3p, hsa-miR-5583-3p,
hsa-miR-146b-3p, hsa-miR-27b-3p, hsa-miR-3945, hsa-miR-3925-3p, hsa-miR-4748, hsa-miR-501-3p, hsa-miR-6877-5p, hsa-miR-451a, hsa-miR-5680, hsa-miR-4642, hsa-miR-600, hsa-miR-5695, hsa-miR-5688, hsa-miR-1296-5p, hsa-miR-6763-3p, hsa-miR-5682, hsa-miR-4766-5p, hsa-miR-142-3p, hsa-miR-3609, hsa-miR-4756-5p, hsa-miR-5004-5p, hsa-miR-362-3p, hsa-miR-3977, hsa-miR-1972, hsa-miR-1908-3p,
hsa-miR-512-5p, hsa-miR-224-5p, hsa-miR-1250-3p, hsa-miR-924, hsa-miR-4719, hsa-miR-4539, hsa-miR-3911, hsa-miR-33a-3p, hsa-miR-1185-5p, hsa-miR-6736-3p, hsa-miR-6760-3p, hsa-miR-4447, hsa-miR-4289, hsa-miR-4282, hsa-miR-548bb-3p, hsa-miR-1202, hsa-miR-5693, hsa-miR-3190-5p, hsa-miR-4721, hsa-miR-5196-5p, hsa-miR-4521, hsa-miR-3620-5p, hsa-miR-4320, hsa-miR-4667-5p, hsa-miR-6883-5p,
hsa-miR-619-3p, hsa-miR-1304-5p, hsa-miR-548q, hsa-miR-4510, hsa-miR-491-5p, hsa-miR-4703-5p, hsa-miR-6740-3p, hsa-miR-543, hsa-miR-5697, hsa-miR-6868-3p, hsa-miR-6503-3p, hsa-miR-301b-3p, hsa-miR-326, hsa-miR-4495, hsa-miR-516b-5p, hsa-miR-376b-3p, hsa-miR-29a-3p, hsa-miR-6819-3p, hsa-miR-5581-3p, hsa-miR-922, hsa-miR-4311, hsa-miR-93-5p, hsa-miR-595, hsa-miR-4696, hsa-miR-6887-3p,
hsa-miR-139-5p, hsa-miR-28-3p, hsa-miR-3688-5p, hsa-miR-412-3p, hsa-miR-5699-3p, hsa-miR-6730-5p, hsa-miR-1-5p, hsa-miR-5571-3p, hsa-miR-3935, hsa-miR-3919, hsa-miR-3143, hsa-miR-1295a, hsa-miR-6800-3p, hsa-miR-1909-3p, hsa-miR-30c-1-3p, hsa-miR-548ar-3p, hsa-miR-548ap-5p, hsa-miR-5588-5p, hsa-miR-548ah-3p, hsa-miR-574-3p, hsa-miR-483-5p, hsa-miR-485-5p, hsa-miR-609, hsa-miR-7151-3p, hsa-miR-548s,
hsa-miR-129-1-3p, hsa-miR-374b-3p, hsa-miR-8068, hsa-miR-589-5p, hsa-miR-4774-5p, hsa-miR-7704, hsa-miR-1910-5p, hsa-miR-4500, hsa-miR-1255b-5p, hsa-miR-6813-5p, hsa-miR-1236-3p, hsa-miR-4695-3p, hsa-miR-548az-3p, hsa-miR-410-3p, hsa-miR-3155b, hsa-miR-302d-3p, hsa-miR-8076, hsa-miR-4723-3p, hsa-miR-4261, hsa-miR-8075, hsa-miR-7-1-3p, hsa-miR-7111-3p, hsa-miR-4652-3p, hsa-miR-8066, hsa-miR-202-5p,
hsa-miR-3144-3p, hsa-miR-1304-3p, hsa-miR-6499-5p, hsa-miR-367-3p, hsa-miR-744-5p, hsa-miR-433-5p, hsa-miR-3617-3p, hsa-miR-4760-3p, hsa-miR-4726-5p, hsa-miR-4518, hsa-miR-3682-5p, hsa-miR-3192-3p, hsa-miR-450b-5p, hsa-miR-545-3p, hsa-miR-642a-3p, hsa-miR-660-3p, hsa-miR-6887-5p, hsa-miR-6835-3p, hsa-miR-128-3p, hsa-miR-4717-3p, hsa-miR-4764-3p, hsa-miR-4671-3p, hsa-miR-2116-3p, hsa-miR-5685, hsa-miR-6830-3p,
hsa-miR-3130-3p, hsa-miR-3150a-3p, hsa-miR-544b, hsa-miR-3942-3p, hsa-miR-378b, hsa-miR-4644, hsa-miR-501-5p, hsa-miR-371b-5p, hsa-miR-6132, hsa-miR-23a-3p, hsa-miR-5089-5p, hsa-miR-378a-5p, hsa-miR-6789-5p, hsa-miR-513a-5p, hsa-miR-3186-5p, hsa-miR-1276, hsa-miR-506-5p, hsa-miR-5193, hsa-miR-629-3p, hsa-miR-512-3p, hsa-miR-668-3p, hsa-miR-27a-3p, hsa-miR-6870-5p, hsa-miR-181a-5p, hsa-miR-6752-3p,
hsa-miR-3152-5p, hsa-miR-217-5p, hsa-miR-3614-5p, hsa-miR-598-5p, hsa-miR-486-5p, hsa-miR-2392, hsa-miR-890, hsa-miR-498-5p, hsa-miR-4680-5p, hsa-miR-6797-5p, hsa-miR-1468-3p, hsa-miR-3934-5p, hsa-miR-125a-5p, hsa-miR-520e-3p, hsa-miR-1537-5p, hsa-miR-4799-3p, hsa-miR-6893-5p, hsa-miR-6853-5p, hsa-miR-2278, hsa-miR-6754-3p, hsa-miR-6757-3p, hsa-miR-302c-3p, hsa-miR-3115, hsa-miR-20a-5p, hsa-miR-519c-3p,
hsa-miR-6815-5p, hsa-miR-5692b, hsa-miR-628-5p, hsa-miR-520f-3p, hsa-miR-548i, hsa-let-7c-5p, hsa-miR-155-3p, hsa-miR-4645-5p, hsa-miR-449b-5p, hsa-miR-3184-3p, hsa-miR-548b-3p, hsa-miR-4446-3p, hsa-miR-148b-3p, hsa-miR-3606-3p, hsa-miR-615-5p, hsa-miR-4797-5p, hsa-miR-2681-5p, hsa-miR-185-5p, hsa-miR-7107-5p, hsa-miR-302b-5p, hsa-miR-4434, hsa-miR-371a-5p, hsa-miR-449b-3p, hsa-miR-19b-2-5p, hsa-miR-4666b,
hsa-miR-30a-5p, hsa-miR-586, hsa-miR-5589-3p, hsa-miR-3622b-3p, hsa-miR-4768-3p, hsa-miR-1293, hsa-miR-7853-5p, hsa-miR-4713-5p, hsa-miR-6763-5p, hsa-miR-942-3p, hsa-miR-139-3p, hsa-miR-4743-3p, hsa-miR-365b-3p, hsa-miR-7154-3p, hsa-miR-3187-5p, hsa-miR-562, hsa-miR-153-5p, hsa-miR-935, hsa-miR-548aj-3p, hsa-miR-6511b-5p, hsa-miR-496, hsa-miR-6781-5p, hsa-miR-936, hsa-miR-6512-3p, hsa-miR-4795-5p,
hsa-miR-4448, hsa-miR-4769-3p, hsa-miR-222-3p, hsa-miR-4424, hsa-miR-6771-3p, hsa-miR-509-5p, hsa-miR-6807-3p, hsa-miR-4522, hsa-miR-518f-5p, hsa-miR-4741, hsa-miR-6806-5p, hsa-miR-301a-3p, hsa-miR-520g-5p, hsa-miR-1180-3p, hsa-miR-6769a-5p, hsa-miR-3136-5p, hsa-miR-616-5p, hsa-miR-216a-5p, hsa-miR-219b-3p, hsa-miR-4276, hsa-miR-520b-3p, hsa-miR-7110-5p, hsa-miR-6716-5p, hsa-miR-203b-3p, hsa-miR-195-5p,
hsa-miR-6507-3p, hsa-miR-4755-3p, hsa-miR-4274, hsa-miR-3616-5p, hsa-miR-19b-1-5p, hsa-miR-605-5p, hsa-miR-302b-3p, hsa-miR-10a-5p, hsa-miR-484, hsa-miR-6807-5p, hsa-miR-320d, hsa-miR-6762-3p, hsa-miR-577, hsa-miR-7152-3p, hsa-miR-6894-3p, hsa-miR-211-3p, hsa-miR-6085, hsa-miR-939-3p, hsa-miR-4306, hsa-let-7b-3p, hsa-miR-503-5p, hsa-miR-4528, hsa-miR-4757-3p, hsa-miR-658, hsa-miR-365a-5p,
hsa-miR-454-5p, hsa-miR-502-3p, hsa-miR-181a-2-3p, hsa-miR-378f, hsa-miR-3944-5p, hsa-miR-5700, hsa-miR-452-5p, hsa-miR-19a-5p, hsa-miR-6893-3p, hsa-miR-597-5p, hsa-miR-4710, hsa-miR-5696, hsa-miR-493-5p, hsa-miR-154-3p, hsa-miR-4264, hsa-miR-4705, hsa-miR-6516-5p, hsa-miR-4640-5p, hsa-miR-6759-3p, hsa-miR-195-3p, hsa-miR-3914, hsa-miR-6124, hsa-miR-3130-5p, hsa-miR-4451, hsa-miR-5047,
hsa-miR-6726-5p, hsa-miR-6787-5p, hsa-miR-664a-5p, hsa-miR-4473, hsa-miR-3136-3p, hsa-miR-585-3p, hsa-miR-4666a-3p, hsa-miR-127-5p, hsa-miR-5591-5p, hsa-miR-584-3p, hsa-miR-31-3p, hsa-miR-483-3p, hsa-miR-4651, hsa-miR-4692, hsa-miR-5011-5p, hsa-miR-4699-3p, hsa-miR-3129-5p, hsa-miR-516b-3p, hsa-miR-4686, hsa-miR-766-3p, hsa-miR-499a-3p, hsa-miR-525-5p, hsa-miR-8071, hsa-miR-875-5p, hsa-miR-6509-5p,
hsa-miR-550b-2-5p, hsa-miR-548l, hsa-miR-6846-3p, hsa-miR-877-3p, hsa-miR-4745-5p, hsa-miR-500b-3p, hsa-miR-3141, hsa-miR-526b-5p, hsa-miR-6742-3p, hsa-miR-6733-3p, hsa-miR-4441, hsa-miR-6511a-3p, hsa-miR-6857-3p, hsa-miR-6511b-3p, hsa-miR-6855-3p, hsa-miR-4454, hsa-miR-5582-5p, hsa-miR-548bb-5p, hsa-miR-641, hsa-miR-320a-3p, hsa-miR-769-5p, hsa-miR-8062, hsa-miR-4667-3p, hsa-miR-495-3p, hsa-miR-6832-3p,
hsa-miR-4482-3p, hsa-miR-300, hsa-miR-208a-5p, hsa-miR-5087, hsa-miR-551b-5p, hsa-miR-4529-5p, hsa-miR-3189-5p, hsa-miR-151b, hsa-miR-378c, hsa-miR-5579-3p, hsa-miR-557, hsa-miR-4472, hsa-miR-6728-3p, hsa-miR-548ac, hsa-miR-520c-3p, hsa-miR-4747-5p, hsa-miR-3679-3p, hsa-miR-2117, hsa-miR-941, hsa-miR-552-3p, hsa-miR-4693-3p, hsa-miR-892c-3p, hsa-miR-8080, hsa-miR-1199-5p, hsa-miR-3664-3p,
hsa-miR-6722-3p, hsa-miR-192-5p, hsa-miR-96-5p, hsa-miR-3191-5p, hsa-miR-384, hsa-miR-6889-5p, hsa-miR-6810-5p, hsa-miR-340-3p, hsa-miR-518d-5p, hsa-miR-7161-5p, hsa-miR-8057, hsa-miR-3194-3p, hsa-miR-568, hsa-miR-6789-3p, hsa-miR-3922-5p, hsa-miR-367-5p, hsa-miR-4475, hsa-miR-382-3p, hsa-miR-5197-5p, hsa-miR-423-5p, hsa-miR-6769b-3p, hsa-miR-7150, hsa-miR-3916, hsa-miR-3662, hsa-miR-650,
hsa-miR-191-3p, hsa-miR-3194-5p, hsa-miR-150-3p, hsa-miR-212-3p, hsa-miR-5698, hsa-miR-4468, hsa-miR-670-3p, hsa-miR-448, hsa-miR-3686, hsa-miR-877-5p, hsa-miR-5090, hsa-miR-6881-3p, hsa-miR-7156-5p, hsa-miR-372-5p, hsa-miR-8485, hsa-miR-519c-5p, hsa-miR-6826-5p, hsa-miR-548aq-3p, hsa-miR-7856-5p, hsa-miR-567, hsa-miR-532-3p, hsa-miR-6762-5p, hsa-miR-548ag, hsa-miR-3116, hsa-miR-6824-3p,
hsa-miR-7978, hsa-miR-4786-5p, hsa-miR-6794-5p, hsa-miR-1915-5p, hsa-miR-6775-5p, hsa-miR-1229-5p, hsa-miR-564, hsa-miR-7-5p, hsa-miR-514a-5p, hsa-miR-99b-3p, hsa-miR-4791, hsa-miR-3667-3p, hsa-miR-4784, hsa-miR-769-3p, hsa-miR-4316, hsa-miR-4526, hsa-miR-4802-3p, hsa-miR-4471, hsa-miR-7159-5p, hsa-miR-509-3-5p, hsa-miR-1272, hsa-miR-4691-3p, hsa-miR-1324, hsa-miR-4251, hsa-miR-4634,
hsa-miR-3937, hsa-miR-4701-5p, hsa-miR-296-3p, hsa-miR-6799-5p, hsa-miR-625-5p, hsa-miR-4690-3p, hsa-miR-6504-3p, hsa-miR-6129, hsa-miR-7151-5p, hsa-miR-3927-5p, hsa-miR-6848-5p, hsa-miR-1252-5p, hsa-miR-625-3p, hsa-miR-190a-3p, hsa-miR-3692-3p, hsa-miR-4484, hsa-miR-4650-5p, hsa-miR-6866-3p, hsa-miR-548as-3p, hsa-miR-4294, hsa-miR-4655-5p, hsa-miR-10a-3p, hsa-miR-6829-5p, hsa-miR-197-5p, hsa-miR-6720-3p,
hsa-miR-6836-3p, hsa-miR-371b-3p, hsa-miR-432-3p, hsa-miR-148a-5p, hsa-miR-6835-5p, hsa-miR-224-3p, hsa-miR-1238-5p, hsa-miR-7851-3p, hsa-miR-4257, hsa-miR-6734-5p, hsa-miR-3664-5p, hsa-miR-4779, hsa-miR-7844-5p, hsa-miR-425-3p, hsa-miR-548p, hsa-miR-3173-3p, hsa-miR-3139, hsa-miR-4492, hsa-miR-542-5p, hsa-miR-548m, hsa-miR-183-3p, hsa-miR-4684-5p, hsa-miR-3158-3p, hsa-miR-4801, hsa-let-7i-3p,
hsa-miR-6878-3p, hsa-miR-4267, hsa-miR-2276-3p, hsa-miR-6126, hsa-miR-3691-3p, hsa-miR-297, hsa-miR-1228-3p, hsa-miR-128-1-5p, hsa-miR-2682-5p, hsa-miR-7114-3p, hsa-miR-6870-3p, hsa-miR-937-5p, hsa-miR-106a-5p, hsa-miR-6743-5p, hsa-miR-1178-5p, hsa-miR-4691-5p, hsa-miR-634, hsa-miR-548o-5p, hsa-miR-656-3p, hsa-let-7d-5p, hsa-miR-33b-3p, hsa-miR-4433a-5p, hsa-miR-647, hsa-miR-580-3p, hsa-miR-34c-5p,
hsa-miR-4303, hsa-miR-4758-5p, hsa-miR-422a, hsa-miR-596, hsa-miR-6842-5p, hsa-miR-335-5p, hsa-miR-4469, hsa-miR-24-3p, hsa-miR-548d-3p, hsa-miR-30a-3p, hsa-let-7a-5p, hsa-miR-6745, hsa-miR-6804-3p, hsa-miR-4270, hsa-miR-320b, hsa-miR-4315, hsa-miR-4524b-3p, hsa-miR-4280, hsa-miR-4676-5p, hsa-miR-4804-3p, hsa-miR-2053, hsa-miR-205-5p, hsa-miR-6737-5p, hsa-miR-4662a-5p, hsa-miR-6128,
hsa-miR-1243, hsa-miR-5787, hsa-miR-504-5p, hsa-miR-598-3p, hsa-miR-21-3p, hsa-miR-3133, hsa-miR-520a-3p, hsa-let-7a-2-3p, hsa-miR-874-3p, hsa-miR-4450, hsa-miR-548aw, hsa-miR-92a-2-5p, hsa-miR-1288-5p, hsa-miR-4735-5p, hsa-miR-873-5p, hsa-miR-624-5p, hsa-miR-7855-5p, hsa-miR-4764-5p, hsa-miR-1286, hsa-miR-643, hsa-miR-216a-3p, hsa-miR-331-5p, hsa-miR-4763-5p, hsa-miR-6729-5p, hsa-miR-1206,
hsa-miR-4697-5p, hsa-miR-2113, hsa-miR-4487, hsa-miR-7706, hsa-miR-3691-5p, hsa-miR-522-5p, hsa-miR-338-3p, hsa-miR-17-3p, hsa-miR-6499-3p, hsa-miR-3126-5p, hsa-miR-296-5p, hsa-miR-3913-5p, hsa-miR-4676-3p, hsa-miR-513a-3p, hsa-miR-3167, hsa-miR-4649-5p, hsa-miR-676-5p, hsa-miR-4718, hsa-miR-124-3p, hsa-miR-423-3p, hsa-miR-520h, hsa-miR-6836-5p, hsa-miR-5690, hsa-miR-19b-3p, hsa-miR-4793-3p,
hsa-miR-3163, hsa-miR-3190-3p, hsa-miR-6843-3p, hsa-miR-3674, hsa-miR-4722-3p, hsa-miR-6506-5p, hsa-miR-5692a, hsa-miR-7160-5p, hsa-miR-548at-5p, hsa-miR-30c-5p, hsa-miR-6881-5p, hsa-miR-4778-5p, hsa-miR-2277-3p, hsa-miR-6768-5p, hsa-miR-8060, hsa-miR-30c-2-3p, hsa-miR-3140-3p, hsa-miR-4695-5p, hsa-miR-187-5p, hsa-miR-6873-5p, hsa-miR-1281, hsa-miR-4324, hsa-miR-2114-5p, hsa-miR-4432, hsa-miR-6511a-5p,
hsa-miR-4318, hsa-miR-5007-3p, hsa-miR-6827-3p, hsa-miR-3672, hsa-miR-3670, hsa-miR-3187-3p, hsa-miR-1183, hsa-miR-382-5p, hsa-miR-3183, hsa-miR-4482-5p, hsa-miR-409-3p, hsa-miR-7854-3p, hsa-miR-1283, hsa-miR-4540, hsa-miR-4643, hsa-miR-3613-3p, hsa-miR-4428, hsa-miR-5590-5p, hsa-miR-1233-5p, hsa-miR-3941, hsa-miR-212-5p, hsa-miR-584-5p, hsa-miR-548x-3p, hsa-miR-3684, hsa-miR-583,
hsa-miR-6751-5p, hsa-miR-409-5p, hsa-miR-9-5p, hsa-let-7e-5p, hsa-miR-6072, hsa-miR-548at-3p, hsa-miR-519d-3p, hsa-miR-3202, hsa-miR-6721-5p, hsa-miR-6877-3p, hsa-miR-4509, hsa-miR-6803-5p, hsa-miR-378a-3p, hsa-miR-9-3p, hsa-miR-1321, hsa-miR-548h-5p, hsa-miR-29c-3p, hsa-miR-4700-5p, hsa-miR-623, hsa-miR-6787-3p, hsa-miR-5580-3p, hsa-miR-5701, hsa-miR-6838-3p, hsa-miR-21-5p, hsa-miR-377-3p,
hsa-miR-1262, hsa-miR-603, hsa-miR-3153, hsa-miR-4727-5p, hsa-miR-1343-5p, hsa-miR-200c-5p, hsa-miR-3160-5p, hsa-miR-3658, hsa-miR-548ah-5p, hsa-miR-4534, hsa-miR-4506, hsa-miR-6871-5p, hsa-miR-4535, hsa-miR-454-3p, hsa-miR-487b-3p, hsa-miR-373-3p, hsa-miR-1268b, hsa-miR-1910-3p, hsa-miR-6894-5p, hsa-miR-1305, hsa-miR-5002-5p, hsa-miR-6844, hsa-miR-6788-5p, hsa-miR-4455, hsa-miR-200c-3p,
hsa-miR-759, hsa-miR-126-5p, hsa-miR-4742-3p, hsa-miR-200b-5p, hsa-miR-4765, hsa-miR-4639-3p, hsa-miR-4663, hsa-miR-206, hsa-miR-519b-3p, hsa-miR-4325, hsa-miR-500a-5p, hsa-miR-892b, hsa-miR-6796-5p, hsa-miR-129-5p, hsa-miR-550a-3p, hsa-miR-5706, hsa-miR-3176, hsa-miR-548ak, hsa-miR-7152-5p, hsa-miR-3681-3p, hsa-miR-5088-3p, hsa-miR-874-5p, hsa-miR-30b-3p, hsa-miR-6895-3p, hsa-miR-5587-3p,
hsa-miR-5687, hsa-miR-2682-3p, hsa-miR-1200, hsa-miR-302f, hsa-miR-644a, hsa-miR-3155a, hsa-miR-4273, hsa-miR-520g-3p, hsa-miR-708-5p, hsa-miR-6827-5p, hsa-miR-1237-5p, hsa-miR-4453, hsa-miR-4520-2-3p, hsa-miR-6891-5p, hsa-miR-6748-3p, hsa-miR-1908-5p, hsa-miR-665, hsa-miR-2355-5p, hsa-miR-548av-5p, hsa-miR-6852-5p, hsa-miR-18a-5p, hsa-miR-545-5p, hsa-miR-3065-5p, hsa-miR-7153-5p, hsa-miR-518c-5p

microRNA set: Rap1 signaling pathway
